AEBP2 (AE binding protein 2)
Homo sapiens, ChEA3 tissue library, cervix

Content: genes co-expressed with the factor in samples of this tissue

Co-expressed genes (300):
ZFX, UGGT2, HECTD2, ODF2L, RAB30, ABCA5, NAA16, RIC8B, CSPP1, TUBGCP5, DENND5B, SREK1, ETNK1, GEN1, PLEKHA1, TRPM7, MATR3, POTEI, ZRANB3, USP47, AHCTF1, SLMAP, RIF1, ICE2, PTBP2,
ZYG11A, PDE3B, REV3L, SHPRH, CTDSPL2, MSI2, PHIP, DCUN1D4, CEP57, RBMX, POLQ, KPNA5, CCDC138, TMEM135, MGA, BDP1, TOGARAM1, KLHL15, UBE3A, SLC35F5, TMEM181, CFAP54, TAF1D, MCM8, ANGEL2,
ASPM, GOLGB1, SHISA9, MRE11, ITGB8, GSG1, INTS6, DMTF1, FANCB, RC3H1, TRIM37, PATJ, SCAF11, L2HGDH, CEPT1, LARP4, CPNE8, ICE1, ATAD1, USP34, MBTD1, FTO, SYT17, CHD7, ASB3,
WDPCP, PANK3, N4BP2L2, RP11-737O24.3, TMEM67, BRWD1, CHD1, CCNT2, CCDC144BP, RUFY2, CYSLTR1, CEP350, ZNF782, CTD-3236F5.1, SUZ12, BIRC6, ASTN2, GDAP2, GGNBP2, CPLANE1, HELLS, TOR1AIP2, RP11-1070B7.3, NHLRC2, PHF20L1,
WDR33, MARCHF6, CCNJP2, CEP295, POLA1, RICTOR, NAP1L4, SULT4A1, USP24, CEP152, RBM41, EEF1A1P3, DCAF13P3, MBD5, LGR4, SPIN3, NBEAL1, CNTNAP4, PDK1, WDR36, DPY19L3, AC026348.1, HERC4, UBR3, PRPF40A,
TMEM45A, ORC4, ZNF639, TAS2R64P, SCD5, SBNO1, RPL31P58, PCNX1, PHF3, AC097721.1, ATRX, SCML1, SMCHD1, S100PBP, TAS2R15P, AC008072.1, BRCA1, BRCA2, YAF2, GPR135, ANKRD36, TBC1D32, ZDHHC17, CHD9, RAB3GAP2,
UBN2, KIF20B, AL356585.1, AL356585.2, PLEKHA5, ADGRG2, NF1, ATAD5, LCLAT1, RANBP2, OTULIN, EIF4A2, VPS13C, VPS13A, FSIP2, MORC4, GTF2H2C_2, SCAF8, BRIP1, RP11-160A9.3, TAF4B, KCNG3, IREB2, ATM, TAS2R30,
SMAD2, SNX25, NEDD4, RP11-455G16.1, QTRT2, TAS2R50, CPEB3, ZNF644, CLCC1, SRD5A1, KIAA0753, MON2, AC069063.2, TAS2R3, TAS2R19, DNAJC10, RP11-420K10.1, TMEM182, RP11-322D14.1, ZNF714, FAM241A, CCDC14, MIPOL1, TYW5, CNTLN,
PTPN4, NOP56, TNRC6A, HTN1, IQCB1, TARBP1, RIMKLB, TAS2R14, TMA16P2, RNF19A, CLDN20, RP11-820K3.4, RP11-677N16.1, PRKDC, C2CD5, AC092881.1, FRK, TAS2R18P, PARP15, TMEM41B, RABGGTB, RNF115, ZNF286A, FANCM, LTN1,
ZNF195, TAS2R31, ATR, PEX26, SHTN1, SMC6, SUDS3, AKAP10, RP11-107K17.2, POTEF, SNX13, SLC4A7, SYDE2, MPHOSPH9, ZDBF2, GCC2, RP11-1264N5.1, CBLIF, AC007394.3, POTEE, BLOC1S6, ZNF519, NUP42, DENND4A, SLC25A36,
LRRN3, PRTG, PIK3C2A, FAM76B, ATP11C, AKAP5, CREBZF, RPAP2, SMG1, AGO3, ANKRD20A8P, MPDZ, MAP3K2, NOL8, ZBTB25, USP9X, ATP9B, AC011330.5, HMGB3P21, SLC25A16, HERC2P9, RCOR3, RANBP17, ANKRD36C, SLC60A2,
SENP6, ZNF107, METTL21AP1, SULT1B1, UBR5, CENPF, ZNF37BP, NOPCHAP1, RP11-956A19.1, TUT4, RP11-526K21.2, PPARGC1A, EXOSC6, DUTP1, SPICE1, ERCC6, CEP95, PHF14, RP11-556O9.4, NAA25, SNTB1, ARID2, RP3-453I5.2, KCTD9P1, WI2-88277B6.1
